Relations of Saccharomyces cerevisiae MSI1 in curated interaction databases, through Pathway Commons

MSI1 interacts with CCT2 (IntAct) [PMID 19536198]; CDC73 (IntAct) [PMID 11283351]; NEM1 (IntAct) [PMID 11283351]; NPR1 (BioGRID) [PMID 11238915, 17321547]; RAD1 (IntAct/BioGRID) [PMID 11805837]; SSA1 (IntAct) [PMID 19536198]; SSA2 (IntAct) [PMID 19536198].